Abnormal Platelet Aggregation MP:0009548
Mus musculus, Enrichr library MGI Mammalian Phenotype Level 4 2024

Set type: genes associated with a phenotype
Resource: http://www.informatics.jax.org/

Genes (10):
Vtn, Tbxa2r, Itga2, Itga2b, Pik3cd, Serpind1, Nos2, Gucy1a1, Lat, Vwf
